Organism: Homo sapiens
Source: Harmonizome dataset TargetScan Predicted Conserved microRNA Targets
Set type: microRNA
Association: target gene-microRNA associations predicted using conserved miRNA seed sequences
Measurement: association by computational motif search

Genes (822):
ADK, TNFSF10, ATXN7, AMTN, TMEM209, ARRB2, KCND2, JTB, ARL5A, UST, OLFML2B, KCTD11, GABPB2, MIEF1, ADTRP, COL8A1, ADGRF3, ZNF287, PPP4C, YES1, YBX1, PHACTR4, SYNC, SRP68, RIPK2,
PFN4, SRCAP, SIRT5, KCTD9, NAGK, PMCH, PCYOX1L, COA5, AGA, RYR3, PALMD, PRRX1, TCF7L1, AFF1, RBM26, TGDS, NRG3, NREP, STYX, PDPK1, NLK, PHACTR1, GPR85, BRCC3, ZBTB39,
SYT11, XYLT2, FFAR3, ARNT, TTC29, PDSS2, HINT3, ADGRG1, PAPOLB, ZFAND4, CSGALNACT2, ENAH, AFAP1L2, JUND, VSTM4, KIF3A, STXBP5L, ERLIN2, USP16, BCL2L2, SLC39A14, TRIM71, EMC8, CFAP418, DDX4,
RALGAPB, FUT9, SNX13, ATP6V1C1, EN2, ELAVL4, POLI, PDS5B, VGLL4, CRPPA, CUTC, PLOD2, MCTS1, AKAP12, ADH6, SP3, SNAPC1, IFNGR1, TMEM74, ALK, ZNF606, ILDR1, ATG10, LSM5, ZFP91,
SLC25A36, BBS12, ERGIC2, MTCP1, GUCA1C, ACSM2A, LIN54, PTPN11, DUSP19, DCAF7, LRP6, CREBBP, SENP7, MFSD8, CSNK1G1, DSE, SPTBN1, ZNF277, SMAD3, IDO2, DESI2, PABPC1L2B, PIGW, RBPMS2, PCDHB12,
CHD9, SNX10, ABCD2, STXBP3, CYTL1, NMT2, MORF4L2, MED19, PUS7, OCA2, ADIPOR1, PTGER3, CPEB2, VSX2, CCDC14, FAM8A1, S100PBP, SMO, WASHC2C, HIPK2, AGO1, CHTOP, NHS, C11orf87, DLG3,
SBSPON, MEIS2, NETO1, PAFAH1B2, LYVE1, GPATCH4, ARVCF, VWDE, SMPD3, RTL6, FBXO34, ARL13B, ASCL1, MEDAG, ZNF81, PLPP5, UTRN, SNRPB2, PLEKHA8, APCDD1, ENTPD1, MMP16, SPOCK2, NUAK1, PABPC1L2A,
TSLIG3A, VGLL2, USP30, CAVIN2, H2AZ2, ARHGAP20, DDX55, CA3, SLC9A1, TFF2, SNRNP27, ERCC6, TMEM161B, ARMCX3, RALGAPA2, TLE3, KANK4, NDC1, SLC25A40, PLP1, ENOPH1, KNG1, ZMAT1, DLG2, TLCD2,
ZNF106, GLRA3, SMIM11, IPO11, SGK3, LIN7C, PAX8, MTHFD1L, NIPAL2, RIGI, BLOC1S6, C8orf44-SGK3, GSK3B, PTCHD1, NR4A2, TCF12, THEMIS, MAGT1, GOSR1, PHLDA1, PHACTR3, GRAMD1C, THAP9, SH3BP4, GATA3,
SLC17A8, GCA, NR2C2, GRIA4, NUDT13, GPAM, PTPRD, TC2N, HRH3, CELF6, HBEGF, TENM1, SLC4A10, ILRUN, LOC100130705, XPO1, INSYN2A, CSGALNACT1, LMOD3, FAM177B, DAZ3, DAZ2, DAZ1, DAZ4, COPS2,
MBTPS2, XKRX, KITLG, YOD1, KCTD5, CNR1, BHLHE40, DCAF1, LRIG2, TSSK1B, HOXB6, ETF1, CD47, MYOCD, TMEM132B, ZSWIM7, SIGLECL1, CNOT2, DNAJC16, VNN1, ZMIZ1, AMER1, SMIM20, TSPAN5, XPNPEP1,
C11orf97, FOXM1, PFKFB3, CRYBG1, GPR179, TLX2, TET3, CSRP3, YIPF2, IFRD1, C2CD2, LYN, SPOP, SLC8A1, KCNA1, KLF7, CSTF2T, RNF17, DNM1L, CUL4B, RAVER2, ANKRD17, HMGCS1, MAP3K2, RNF170,
TGFA, TRIM4, JPH1, ACP3, PCDH17, OTX1, FRMD5, CD3G, SLC49A4, ZCCHC4, ZFAND5, MUCL3, AMMECR1, SLC2A4, CHUK, BICD2, ARID2, PRRG4, TSLP, CHST11, GLIPR1, IKZF2, CDC42SE1, FNBP1, PHLDB2,
CCDC25, ATP2B2, SYT15, MIA3, ZNF331, VASH1, C11orf58, CALM1, UNC5B, MYOZ2, KLHL15, MTURN, LOX, EHD4, NRARP, DIP2C, METTL4, FAM170A, NFIX, PDE3B, VWA3A, WASHC4, TBC1D2B, NDRG4, DLL1,
CBLN2, MTM1, CENPL, ERI1, HOXB9, GLUL, PNMA2, SLC2A1, LUZP6, PPP2R3A, CHL1, CACUL1, MAML1, TLR7, KLHL18, XRRA1, ATP23, KATNAL1, STX17, STAC, GDPD4, ARHGAP28, FLNC, UVRAG, RNF182,
NSD2, MAPKAP1, ETNK1, NDUFAF5, ANK2, UBALD1, MMAA, ALKAL1, GRAMD2A, CDADC1, TNS1, CLDN8, USP37, CELF4, RNF180, FST, SLC9A6, SMOC1, SETD7, MTPN, PATJ, CTCFL, HELZ, ITSN1, TMEM178B,
ULK2, PAN3, SHISA9, ZEB2, TBK1, PATZ1, SPRY4, OLA1, PSTK, ENDOU, RANBP17, KCNG3, HS3ST4, ASCL4, DDX52, EGF, TBX15, SLC24A4, MOSPD1, PKNOX1, PDE7B, CD28, FKTN, ITPK1, SLC11A1,
BTRC, TSC22D4, CALM3, DDX6, CDKL2, NRK, AKAP6, METAP1, FZD3, POU3F1, C3orf80, TRPM7, EPG5, GPR55, KMT2C, XRN1, CD200, SPRY1, RBMS3, RBMS1, ZNRF1, SUPT7L, SEC23IP, PDIA6, C17orf75,
RGS9, MYADM, ITGB1BP1, TSTD3P, MAK, AP2B1, HAVCR2, GSE1, IKBKB, GDAP2, ACVR2B, BAGE3, BAGE5, SAP18, BAGE2, BAGE4, DNALI1, FKBP14, DLGAP2, NDST3, ILDR2, AMOT, FOXD2, RANBP9, IPO7,
GPBP1, KIAA0513, DTWD2, N4BP1, ANK3, RHBDL2, ANKRD7, MTF1, NFAT5, TBC1D12, RBM12, CALD1, CDC14B, PDCD4, AP1M2, ATXN7L3B, SLC71A2, ZSCAN29, TIMELESS, TIMCC, SCLT1, IL22RA2, WTAP, KCNJ16, DARS2,
CHORDC1, FGD4, ALAD, RAB40B, KDM2A, NEUROG1, NDFIP2, VIRMA, ASPH, GIGYF1, CTPS2, CLLU1-AS1, CTBP2, LPP, SYNRG, UBE2W, IFT81, C1QTNF3, AADAT, USF3, ST8SIA3, IL6ST, CYLD, NABP1, TMED7,
NCOR1, TMEM167A, BICD1, IL5RA, RIOX2, KCTD7, LIN52, ZNF507, HLA-DRA, RAB14, GAS6, NPTX1, CCNE2, SYTL4, CTNNBIP1, FBXO11, UFSP2, MFHAS1, DMC1, SMIM43, BTG4, APLF, PDK3, EPB41L4B, SMCHD1,
TRAF3, UBR5, NRP1, MYEF2, NOTCH2, TFAP2B, PAX6, FXR1, DGKB, SLC5A3, CNTD1, ZNF518A, TENT5A, PEG3, CD83, DLGAP1, FBXL5, RAPGEF2, CSNK1A1, UBN2, KDM5A, EPHA2, AK4, SLC7A14, LMO4,
CENPO, ROBO2, ZNF697, SBK1, APAF1, GATA4, OPN5, UTP14C, ZDHHC20, CCPG1, MARCHF9, FOXN3, SH3BGRL2, CUX1, ZCCHC14, MIP, SPECC1, RBM3, NSUN7, SARM1, USP46, SLC6A15, AKAP13, SLC4A8, DGKG,
N4BP2, KPNA4, ACE2, GABRA4, SPOCK1, ARRDC3, TARDBP, CDC50A, LAMC1, DOCK5, OPTN, KRR1, MELTF, CFAP91, MPZ, SHISAL1, KMT2D, SAMD4A, TBC1D30, GRB10, NKRF, ZNF654, SETD1A, TNFSF8, CTSS,
C1orf21, JPH3, PDCD6IP, FGFR1, YEATS2, GRAMD2B, LHFPL2, GREM2, ZNF740, NHSL1, ZIC1, L2HGDH, SH3RF3, SAMD12, PLXNA4, CACHD1, ARK2C, DLX6, SPNS2, PTCH1, FBXL20, CSNK1D, UNC13C, NFE2L1, C21orf91,
CD84, HAUS2, SMLR1, EPOP, DSC3, SMAD2, TMCC1, TBC1D20, ADAMTS6, KDM5C, PABIR2, LPIN3, GPR88, OLR1, CCER1, MAFG, MTUS2, MTMR12, USP9X, JARID2, MAK16, RIF1, ZFHX4, TRIM13, COL5A2,
SYN2, DDX3X, SPRED1, SMG1, MSL2, APBB2, NTN1, MEIS1, SRF, IGF1R, SETBP1, MAP4K4, PER3, EFNB3, HCAR1, BTBD3, RPS6KA3, VAMP1, ZBTB44, GPR26, DCX, HDX, IRS2, UBE2QL1, FIGNL2,
BAZ2A, WSCD1, BRWD3, ZNF84, EXOG, ZNF286B, LSAMP, FLG2, ZNF286A, RTL5, CDK12, AGAP3, EPS15, GRAMD4, GREM1, ANKS6, MYO10, FOXP1, SNTB2, CYBRD1, ANKS4B, FBXO45, HSPE1-MOB4, UBL3, MOB4,
NIPA1, YPEL1, APH1B, DIRAS2, MSRB3, CASK, NSL1, ERBB4, ACADSB, MIDEAS, LRRC58, MEX3A, SMARCA5, ARHGAP31, PRDM16, MDGA2, KCNN3, ZMAT3, LIFR, TOLLIP, SLC5A12, LYRM2, ZNF516, HCFC2, THRB,
SLC35B4, GABRB3, PSEN1, MBNL3, PUM2, TNRC6C, PRELP, SHE, GRK3, CCDC6, ARHGAP26, CAMK2A, KDSR, GEN1, PRTG, ZNF148, ETV6, PKNOX2, RTL10, HNRNPA3, COL4A4, CACNA1C, SC5D, ONECUT2, SSPN,
PLCXD3, DCC, SESTD1, MKLN1, ANTXR2, ESS2, NAA50, G2E3, GPC6, FAM216B, VAMP4, PDP2, EFR3B, CXADR, KDM7A, CDK19, STX3, ZHX3, NKTR, CLSPN, HLF, IL1R1, SH3TC2, ADCYAP1R1, OPRK1,
BTBD9, ST8SIA4, WNK1, SPRY3, AAK1, BTBD7, STRBP, TSPAN14, SLAIN2, BCL2L15, DIXDC1, GXYLT1, CCND2, ZNF831, JAKMIP3, ANKRD33B, SYNCRIP, DCUN1D5, HOOK3, ALX4, RNMT, PGR

Gene set: hsa-miR-4659a-3p
Link: http://www.targetscan.org/cgi-bin/targetscan/vert_70/targetscan.cgi?mirg=hsa-miR-4659a-3p
